GO term: negative regulation of pancreatic amylase secretion
Species: Mus musculus
Database: Gene Ontology annotations
Description: Any process that stops, prevents or reduces the frequency, rate or extent of pancreatic amylase secretion.
Identifier: GO:1902277
Synonyms: down regulation of pancreatic amylase secretion; down-regulation of pancreatic amylase secretion; downregulation of pancreatic amylase secretion
Parent terms: is a negative regulation of protein secretion; is a regulation of pancreatic amylase secretion
Regulates: negatively regulates pancreatic amylase secretion
Aspect: biological process
Evidence codes: ISO sequence orthology

Genes annotated directly (1):
- Madd (MAP-kinase activating death domain): involved in, ISO
